# Cytoplasmic Microtubule Organization (GO:0031122)

Organism: Homo sapiens
Source: Enrichr library GO Biological Process 2026
Set type: genes annotated to a Gene Ontology biological process
Resource: http://www.geneontology.org/

Genes (59):
- CLIP1 (CAP-Gly domain containing linker protein 1)
- KPNB1 (karyopherin subunit beta 1)
- TRDN (triadin)
- SLAIN1 (SLAIN family member 1)
- HOOK3 (hook microtubule tethering protein 3)
- FSD1 (fibronectin type III and SPRY domain containing 1)
- CIB1 (calcium and integrin binding 1)
- KATNB1 (katanin regulatory subunit B1)
- EZR (ezrin)
- RAB11A (RAB11A, member RAS oncogene family)
- CCDC88A (coiled-coil and HOOK domain protein 88A)
- TBCB (tubulin folding cofactor B)
- CCDC88B (coiled-coil and HOOK domain protein 88B)
- KATNAL1 (katanin catalytic subunit A1 like 1)
- TACC1 (transforming acidic coiled-coil containing protein 1)
- TUBGCP6 (tubulin gamma complex component 6)
- TUBGCP4 (tubulin gamma complex component 4)
- TPPP (tubulin polymerization promoting protein)
- MISP (mitotic spindle positioning)
- PLK1 (polo like kinase 1)
- WDR73 (WD repeat domain 73)
- CLIP2 (CAP-Gly domain containing linker protein 2)
- MAPT (microtubule associated protein tau)
- SLK (STE20 like kinase)
- TUBGCP5 (tubulin gamma complex component 5)
- KANK1 (KN motif and ankyrin repeat domains 1)
- PPFIBP1 (PPFIB scaffold protein 1)
- TUBGCP2 (tubulin gamma complex component 2)
- CLIP4 (CAP-Gly domain containing linker protein family member 4)
- MAP10 (microtubule associated protein 10)
- PCM1 (pericentriolar material 1)
- KATNA1 (katanin catalytic subunit A1)
- PPFIA1 (PPFI scaffold protein A1)
- SLAIN2 (SLAIN family member 2)
- RHOA (ras homolog family member A)
- HOOK2 (hook microtubule tethering protein 2)
- CLASP1 (cytoplasmic linker associated protein 1)
- CRIPT (CXXC repeat containing interactor of PDZ3 domain)
- NUMA1 (nuclear mitotic apparatus protein 1)
- STMN3 (stathmin 3)
- PDE4DIP (phosphodiesterase 4D interacting protein)
- CCDC13 (coiled-coil domain containing 13)
- CHP1 (calcineurin like EF-hand protein 1)
- CLIP3 (CAP-Gly domain containing linker protein 3)
- CCDC88C (coiled-coil and HOOK domain protein 88C)
- LIMK2 (LIM domain kinase 2)
- KIF21A (kinesin family member 21A)
- KATNBL1 (katanin regulatory subunit B1 like 1)
- TRPV4 (transient receptor potential cation channel subfamily V member 4)
- TUBGCP3 (tubulin gamma complex component 3)
- CEP126 (centrosomal protein 126)
- HOOK1 (hook microtubule tethering protein 1)
- CAMSAP2 (calmodulin regulated spectrin associated protein family member 2)
- KATNAL2 (katanin catalytic subunit A1 like 2)
- TACC2 (transforming acidic coiled-coil containing protein 2)
- DYNC1H1 (dynein cytoplasmic 1 heavy chain 1)
- TACC3 (transforming acidic coiled-coil containing protein 3)
- PLK3 (polo like kinase 3)
- DLG1 (discs large MAGUK scaffold protein 1)
